endothelial to hematopoietic transition
Danio rerio, Gene Ontology annotations

The generation of hematopoietic stem cells from hemogenic endothelial cells by a process that includes tight-junction dissolution and loss of cell polarity followed by delamination from the endothelium.

Identifier: GO:0098508
Parent terms: is a cell morphogenesis; is a delamination
Aspect: biological process
Evidence codes: IGI genetic interaction; IMP mutant phenotype

Genes annotated directly (10):
- crip2 (cysteine rich protein 2): acts upstream of or within, IMP PMID:41601327
- cxcl8a (C-X-C motif chemokine ligand 8a): acts upstream of or within, IMP PMID:25870200
- gpr183a (G protein-coupled receptor 183a): acts upstream of or within, IGI with nedd4a PMID:26358189; IMP PMID:26358189
- ifngr1 (interferon gamma receptor 1): acts upstream of or within, IMP PMID:25490269
- mettl3 (methyltransferase like 3): involved in, IMP PMID:28869969
- nedd4a (NEDD4 E3 ubiquitin protein ligase a): acts upstream of or within, IGI with gpr183a PMID:26358189; IMP PMID:26358189
- runx1 (RUNX family transcription factor 1): acts upstream of or within, IMP PMID:24046317
- tet2 (tet methylcytosine dioxygenase 2): acts upstream of or within, IGI with tet3 PMID:26257178
- tet3 (tet methylcytosine dioxygenase 3): acts upstream of or within, IGI with tet2 PMID:26257178
- ythdf2 (YTH N6-methyladenosine RNA binding protein F2): involved in, IMP PMID:28869969
